Organism: Homo sapiens
Source: ChEA3 tissue library, lymphatic
Content: genes co-expressed with the factor in samples of this tissue

Co-expressed genes (300):
NRP2, P4HA3, ITGA2, B3GLCT, PPFIBP1, TFPI, ANGPT2, YES1, ELAPOR2, BACE2, BMPR2, COL4A1, CRIM1, NHSL1, PTK2, SCN5A, NALCN, DOCK4, ARHGAP29, LAMA4, PIEZO2, SEMA3A, DPY19L1, TXNDC5, MID2,
PTPN14, ARHGEF12, PAFAH1B2, PHACTR2, NFIB, CARD6, TGFBR2, MYH10, AC090094.1, LIMS1, APP, GNS, PAPSS2, ST6GALNAC3, LMBR1, KLHL4, NOX4, CTNND1, THBS1, CDH5, TJP1, CDC42BPA, EXOC6, APLP2, WWTR1,
GJA1, AFAP1L1, ITGA6, ZNF697, GNG12, GCOM1, CANX, VANGL1, RAPGEF2, PTGFRN, ARHGAP21, ZFHX4, NECTIN3, PLSCR4, USP13, KCNIP1, B3GALNT2, CTNNA1, NID1, CYP2AC1P, IL6ST, PECAM1, CXADR, EFEMP1, GALNT18,
ACVRL1, KCTD12, DOCK9, FLRT2, CTDSPL, PGM2L1, PROX1, PRXL2A, SHE, TMCC1, LIMS3, PCDHGB4, LRCH2, MPDZ, EFNA5, RNF152, TM4SF18, TIE1, SEC23A, ARHGEF28, SPTBN1, TRPC6, VKORC1L1, PRSS12, ANXA2,
MYZAP, USP25, ZFYVE9, AKAP12, PGAP4, NXN, MCFD2, ZNF521, PTPRE, COL4A2, TMX2P1, JCAD, CDC27, ALDH1A1, RAI14, TMOD2, MOV10L1, MPZL1, TANC1, BMP6, PURG, AGPS, CALU, SULT1C4, TMEFF1,
PXDN, SLC6A4, NRARP, PDE8A, MRC1, CTNNB1, MMRN1, PCDHGB7, TLL1, LRP6, EPHB4, QKI, PDP1, SESTD1, CPNE2, TGFBRAP1, ANKRD50, BCAT1, NYAP1, KIF3C, ARRB1, DAB2, NRG3, ITGB3, WWC2,
PCDHGA11, NOVA2, CHM, ATP9A, RP11-426K3.1, MYLK2, SH3TC2, RBM17P2, SH3BGRL2, HSD3BP5, P3H4, JAG1, PIR, CADPS2, TBC1D8, RP11-15J10.8, MSANTD3, CRK, BTBD10, FABP4, FLT4, TM4SF1, MYCT1, SEPTIN11, TBX1,
PRRG1, HOXD1, CFAP58, TSPAN12, HEY1, CNN3, MYO1D, LAYN, FZD4, TEK, SLK, LAMC1, SOCS6, TNPO1, MFAP3, UACA, SLC5A4, SMAD9, AFDN, JUP, FZD9, MID1, GPR161, NCKAP1, ZNF792,
RP11-748H22.1, RECK, AC108463.2, GNG11, RPS6KA2, CPD, GNAT3, DDAH1, BMX, ASAP2, SPIRE1, PUS7, TNFRSF11A, BPNT2, AKR1E2, DNAJB4, UTRN, AK5, PTTG1IP, PCDHGB5, ZFPM2, CLEC14A, KBTBD11, CDH13, ENTPD7,
FBXO30, FNDC3B, SEC31A, CAMSAP2, ARSJ, PTCHD4, CYP26C1, MARCHF3, ZSWIM5, GCNT2, AWAT2, ENKUR, THSD7A, CUBN, RBMS2, RBFOX2, STX3, L3MBTL3, GAS2L3, ZC3H12C, AFAP1, GALNT1, CDK17, SPHK1, MYO10,
RP11-1060J15.5, SGIP1, DOCK1, ZYG11B, TMEM217, RELL1, GRPEL2, RPL12P24, TAL1, PODXL, HSPD1P16, THSD4, USP31, CD9, SGSM1, RP11-21G15.1, OTOF, TMTC3, NRAS, GCNT2P1, PREX2, KDR, ZNF704, ADGRL4, DIAPH2,
GLCE, RASSF8, HOXD10, ATL3, FAT4, EXT2, UBR3, AKT3, DIPK2B, CYP51A1, ICMT, FAM174B, FRMD6, RIN2, PDIA5, ERC1, S100A16, GTF2A1, REEP3, GIMAP8, EPHB2, SASH1, SPTAN1, ZNF112, SLC35E4

Transcription factor: ATF6 (activating transcription factor 6)
